Organism: Homo sapiens
Source: Harmonizome dataset Reactome Pathways 2014
Set type: pathway

Genes (109):
CCNA1, CCNA2, CCNB1, CCNE1, CCNE2, CCNH, CDC25A, CDC45, CDC6, CDC7, CDK1, CDK2, CDK7, CDKN1A, CDKN1B, CDT1, CKS1B, CUL1, DBF4, DHFR, E2F1, FBXO5, MAX, MCM10, MCM2,
MCM3, MCM4, MCM5, MCM6, MCM7, MCM8, MNAT1, MYC, ORC1, ORC2, ORC3, ORC4, ORC5, ORC6, PCNA, PKMYT1, POLA1, POLA2, POLE, POLE2, PPP2CA, PPP2CB, PPP2R1A, PPP2R1B, PPP2R3B,
PRIM1, PRIM2, PSMA1, PSMA2, PSMA3, PSMA4, PSMA5, PSMA6, PSMA7, PSMB1, PSMB10, PSMB2, PSMB3, PSMB4, PSMB5, PSMB6, PSMB7, PSMB8, PSMB9, PSMC1, PSMC2, PSMC3, PSMC4, PSMC5, PSMC6,
PSMD1, PSMD10, PSMD11, PSMD12, PSMD13, PSMD14, PSMD2, PSMD3, PSMD4, PSMD5, PSMD6, PSMD7, PSMD8, PSMD9, PSME1, PSME2, PSME3, PSMF1, RB1, RPA1, RPA2, RPA3, RPA4, RPS27A, RRM2,
SKP1, SKP2, TFDP1, TK2, TYMS, UBA52, UBB, UBC, WEE1

Gene list: G1/S Transition
Link: http://www.reactome.org/PathwayBrowser/#/R-HSA-69206
